CDHR5 (Homo sapiens): relations recorded in MSigDB transcription factor motif sets

CDHR5 has its expression controlled by ESR1; ESRRA; HNF4A; PBX1; REPIN1.